Organism: Mus musculus
Source: Alliance of Genome Resources curated wild-type expression (part 2 of 2)
Aspect: anatomical structure
Further genes annotated only to more specific terms: 360

Genes expressed here, continued:
- Mtf2: (TS03, RT-PCR) PMID:20412781
- Mtor: (TS03, western) PMID:33052068
- Mxd1: (TS03, RT-PCR) PMID:20412781
- Mxd3: (TS03, RT-PCR) PMID:20412781
- Mxd4: (TS03, RT-PCR) PMID:20412781
- Mybl1 (Myb proto-oncogene like 1): (TS03, RT-PCR) PMID:20412781
- Mybl2: (TS03, RT-PCR) PMID:20412781
- Myc (Myc proto-oncogene, bHLH transcription factor): (TS03, RT-PCR) PMID:20412781
- Mycn: (TS03, RT-PCR) PMID:20412781
- Mynn: (TS03, RT-PCR) PMID:20412781
- n-R5-8s1: (TS03, RT-PCR) PMID:35554497
- n-R5s28: (TS03, RT-PCR) PMID:35554497
- Nanog: (TS03, RT-PCR) PMID:12609610; (TS03, RT-PCR) PMID:18448678
- Nanos1: (TS03, RT-PCR) PMID:12834871
- Nans: (TS03, RT-PCR) PMID:16930510
- Ncoa1: (TS03, RT-PCR) PMID:20412781
- Ncoa2: (TS03, RT-PCR) PMID:20412781
- Ncoa3: (TS03, RT-PCR) PMID:20412781
- Ncor1: (TS03, RT-PCR) PMID:20412781
- Ndrg1: (TS03, RT-PCR) PMID:30482269
- Ndufa10: (TS03, RT-PCR) PMID:16998848
- Ndufa13: (TS03, RT-PCR) PMID:25561158; (TS03, western) PMID:25561158
- Ndufa2: (TS03, RT-PCR) PMID:16930510
- Ndufb4: (TS03, RT-PCR) PMID:16930510
- Ndufs2: (TS03, RT-PCR) PMID:16998848
- Ndufs4 (NADH:ubiquinone oxidoreductase core subunit S4): (TS03, RT-PCR) PMID:16998848
- Nfatc1: (TS03, RT-PCR) PMID:20412781
- Nfe2l1: (TS03, RT-PCR) PMID:20412781
- Nfe2l2: (TS03, RT-PCR) PMID:20412781
- Nfkb2: (TS03, RT-PCR) PMID:20412781
- Nfkbia (nuclear factor of kappa light polypeptide gene enhancer in B cells inhibitor, alpha): (TS03, RT-PCR) PMID:20412781
- Nfya: (TS03, RT-PCR) PMID:20412781
- Nfyb: (TS03, RT-PCR) PMID:20412781
- Nfyc (nuclear transcription factor-Y gamma): (TS03, RT-PCR) PMID:20412781
- Nlrp2: (TS03, western) PMID:22295082; (TS03, immunohistochemistry) PMID:22295082
- Nlrp4e: (TS03, RT-PCR) PMID:23708922
- Nlrp4g: (TS03, immunohistochemistry) PMID:25384339
- Nlrp9b: (TS03, western) PMID:26411641
- Nop2: (TS03, RT-PCR) PMID:26632338
- Npm1: (TS03, immunohistochemistry) PMID:34965385
- Npm2: (TS03, western) PMID:17044029
- Nr1d1: (TS03, RT-PCR) PMID:20412781
- Nr1d2: (TS03, RT-PCR) PMID:20412781
- Nr1h3: (TS03, RT-PCR) PMID:20412781
- Nr3c1: (TS03, RT-PCR) PMID:20412781
- Nr5a2: (TS03, RT-PCR) PMID:38386558; (TS03, RT-PCR) PMID:20412781
- Nr6a1: (TS03, RT-PCR) PMID:20412781
- Nufip1: (TS03, RT-PCR) PMID:20412781
- Obox1 (oocyte specific homeobox 1): (TS03, RT-PCR) PMID:20412781
- Obox3: (TS03, RT-PCR) PMID:20412781
- Obox5: (TS03, RT-PCR) PMID:20412781
- Ociad1: (TS03, RT-PCR) PMID:37669129
- Oprd1 (opioid receptor, delta 1): (TS03, RT-PCR) PMID:24855103
- Oprk1 (opioid receptor, kappa 1): (TS03, RT-PCR) PMID:24855103
- Oprm1: (TS03, RT-PCR) PMID:24855103
- Ovol1: (TS03, RT-PCR) PMID:20412781
- Ovol2: (TS03, RT-PCR) PMID:20412781
- P2rx3: (TS03, RT-PCR) PMID:16998848
- Pabpc1: (TS03, northern) PMID:9883581; (TS03, RT-PCR) PMID:9883581; 1 more
- Paf1: (TS03, RT-PCR) PMID:20412781
- Pals1: (TS03, RT-PCR) PMID:29155075
- Pard6b: (TS03, RT-PCR) PMID:16998848
- Pard6g: (TS03, RT-PCR) PMID:16998848
- Parp12 (poly (ADP-ribose) polymerase family, member 12): (TS03, RT-PCR) PMID:20412781
- Patj: (TS03, RT-PCR) PMID:29155075
- Patz1: (TS03, RT-PCR) PMID:20412781
- Pbrm1: (TS03, RT-PCR) PMID:20412781
- Pcnt: (TS03, immunohistochemistry) PMID:22851319
- Pcsk1: (TS03, RT-PCR) PMID:16163737
- Pcsk4: (TS03, RT-PCR) PMID:16163737
- Pcsk5: (TS03, RT-PCR) PMID:16163737
- Pcsk6: (TS03, RT-PCR) PMID:16163737
- Pcsk7: (TS03, RT-PCR) PMID:16163737
- Pdcd4: (TS03, northern) PMID:9771644
- Pdlim1: (TS03, RT-PCR) PMID:20412781
- Pdpk1: (TS03, western) PMID:33052068
- Pds5b: (TS03, RT-PCR) PMID:20412781
- Peg3: (TS03, RT-PCR) PMID:20412781
- Phc1: (TS03, RT-PCR) PMID:20412781
- Phf1: (TS03, RT-PCR) PMID:20412781
- Phf10: (TS03, RT-PCR) PMID:20412781
- Phf13: (TS03, RT-PCR) PMID:20412781
- Phf14 (PHD finger protein 14): (TS03, RT-PCR) PMID:20412781
- Phf20: (TS03, RT-PCR) PMID:20412781
- Phf21a: (TS03, RT-PCR) PMID:20412781
- Phf23: (TS03, RT-PCR) PMID:20412781
- Phf8 (PHD finger protein 8): (TS03, RT-PCR) PMID:20412781
- Phtf1: (TS03, RT-PCR) PMID:20412781
- Pias1: (TS03, RT-PCR) PMID:20412781
- Pias2: (TS03, RT-PCR) PMID:20412781
- Pias3: (TS03, RT-PCR) PMID:20412781
- Pias4: (TS03, RT-PCR) PMID:20412781
- Pknox1: (TS03, RT-PCR) PMID:20412781
- Plag1: (TS03, RT-PCR) PMID:20412781
- Plxna1: (TS03, RT-PCR) PMID:20412781
- Plxnc1: (TS03, RT-PCR) PMID:20412781
- Pml: (TS03, RT-PCR) PMID:20412781
- Pmvk (phosphomevalonate kinase): (TS03, RT-PCR) PMID:16998848
- Pogz (pogo transposable element with ZNF domain): (TS03, RT-PCR) PMID:20412781
- Polb: (TS03, RT-PCR) PMID:18784354
- Pold2: (TS03, RT-PCR) PMID:36528861
- Pole3: (TS03, RT-PCR) PMID:20412781
- Pole4: (TS03, RT-PCR) PMID:20412781
- Polr1h: (TS03, RT-PCR) PMID:20412781
- Polr2f: (TS03, RT-PCR) PMID:37669129
- Polr3k: (TS03, RT-PCR) PMID:20412781
- Pou2f1: (TS03, RT-PCR) PMID:20412781
- Pou5f1: (TS03, RT-PCR) PMID:17242206; (TS03, RT-PCR) PMID:18784354; 6 more
- Ppan: (TS03, RT-PCR) PMID:35554497
- Ppard: (TS03, RT-PCR) PMID:20412781
- Ppia: (TS03, RT-PCR) PMID:37669129
- Ppp1r10: (TS03, RT-PCR) PMID:20412781
- Prdm4: (TS03, RT-PCR) PMID:20412781
- Prdx2: (TS03, immunohistochemistry) PMID:19899112
- Prickle3: (TS03, RT-PCR) PMID:20412781
- Prkca: (TS03, western) PMID:10882525
- Prkcd: (TS03, western) PMID:10882525
- Prkcg: (TS03, RT-PCR) PMID:10882525; (TS03, western) PMID:10882525
- Prkci: (TS03, RT-PCR) PMID:10882525; (TS03, western) PMID:10882525
- Prkcz: (TS03, western) PMID:10882525; (TS03, RT-PCR) PMID:10882525
- Prkd1: (TS03, western) PMID:10882525; (TS03, RT-PCR) PMID:10882525
- Prr14: (TS03, RT-PCR) PMID:20412781
- Prr3: (TS03, RT-PCR) PMID:20412781
- Ptges: (TS03, RT-PCR) PMID:12080039
- Pthlh: (TS03, RT-PCR) PMID:22808183
- Rac1: (TS03, RT-PCR) PMID:14516655
- Rara: (TS03, RT-PCR) PMID:20412781
- Rb1cc1: (TS03, RT-PCR) PMID:37669129
- Rbm10: (TS03, RT-PCR) PMID:20412781
- Rbm26: (TS03, RT-PCR) PMID:20412781
- Rbm38: (TS03, RT-PCR) PMID:16930510
- Rcor2 (REST corepressor 2): (TS03, RT-PCR) PMID:20412781
- Rela (Rela proto-oncogene, NFKB subunit): (TS03, RT-PCR) PMID:20412781
- Rest: (TS03, RT-PCR) PMID:20412781
- Rfx1: (TS03, RT-PCR) PMID:20412781
- Rfx2: (TS03, RT-PCR) PMID:20412781
- Rfx5: (TS03, RT-PCR) PMID:20412781
- Rictor: (TS03, western) PMID:33052068
- Rif1: (TS03, RT-PCR) PMID:20412781
- Rn18s: (TS03, RT-PCR) PMID:35554497
- Rnf114: (TS03, RT-PCR) PMID:20412781
- Rnf20: (TS03, RT-PCR) PMID:25740253
- Rogdi: (TS03, RT-PCR) PMID:20412781
- Rpl19 (ribosomal protein L19): (TS03, RT-PCR) PMID:10426580
- Rpl3: (TS03, RT-PCR) PMID:16930510
- Rpl31: (TS03, RT-PCR) PMID:16930510
- Rpl7l1: (TS03, RT-PCR) PMID:23211737
- Rps6: (TS03, western) PMID:33052068
- Rps6kb1: (TS03, western) PMID:33052068
- Rptor: (TS03, western) PMID:33052068
- Rrp7a: (TS03, RT-PCR) PMID:23211737
- Rxra: (TS03, RT-PCR) PMID:20412781
- Rxrb: (TS03, RT-PCR) PMID:20412781
- Sall4: (TS03, RT-PCR) PMID:20412781; (TS03, RT-PCR) PMID:24670652
- Sarnp: (TS03, RT-PCR) PMID:20412781
- Sart1: (TS03, RT-PCR) PMID:20412781
- Satb1: (TS03, RT-PCR) PMID:20412781
- Satb2: (TS03, RT-PCR) PMID:20412781
- Sdc4 (syndecan 4): (TS03, RT-PCR) PMID:16998848
- Sebox: (TS03, RT-PCR) PMID:18753614; (TS03, RT-PCR) PMID:20412781
- Sertad2: (TS03, RT-PCR) PMID:20412781
- Setd1a: (TS03, RT-PCR) PMID:24550110; (TS03, RT-PCR) PMID:21123813
- Setd1b (SET domain containing 1B): (TS03, RT-PCR) PMID:24550110; (TS03, RT-PCR) PMID:21123813
- Sf1: (TS03, RT-PCR) PMID:20412781
- Sf3b1: (TS03, RT-PCR) PMID:23211737
- Sf3b2: (TS03, RT-PCR) PMID:20412781
- Sf3b6: (TS03, RT-PCR) PMID:23211737
- Sfpq: (TS03, immunohistochemistry) PMID:34965385
- Siah1a: (TS03, western) PMID:22132158; (TS03, RT-PCR) PMID:22132158
- Skil: (TS03, RT-PCR) PMID:20412781
- Skp1: (TS03, RT-PCR) PMID:20412781
- Slc16a1: (TS03, RT-PCR) PMID:12056458
- Slc16a3: (TS03, RT-PCR) PMID:12056458
- Slc16a7: (TS03, RT-PCR) PMID:12056458
- Slc19a1 (solute carrier family 19 (folate transporter), member 1): (TS03, RT-PCR) PMID:23904512
- Slc2a1: (TS03, RT-PCR) PMID:30482269
- Slc2a3: (TS03, RT-PCR) PMID:9108057
- Slc46a1: (TS03, RT-PCR) PMID:23904512
- Slc6a20a: (TS03, RT-PCR) PMID:19029042
- Slc6a7 (solute carrier family 6 (neurotransmitter transporter, L-proline), member 7): (TS03, RT-PCR) PMID:19029042
- Slc7a5: (TS03, RT-PCR) PMID:19193433
- Slc9a1 (solute carrier family 9 (sodium/hydrogen exchanger), member 1): (TS03, RT-PCR) PMID:23677982; (TS03, RT-PCR) PMID:9590530
- Slc9a3: (TS03, RT-PCR) PMID:23677982
- Sltm: (TS03, RT-PCR) PMID:20412781
- Smad2: (TS03, RT-PCR) PMID:20412781
- Smad3: (TS03, RT-PCR) PMID:20412781
- Smad4: (TS03, RT-PCR) PMID:20412781
- Smad7: (TS03, RT-PCR) PMID:20412781
- Smarca2: (TS03, RT-PCR) PMID:20412781
- Smarca4: (TS03, RT-PCR) PMID:24670652
- Smarca5: (TS03, RT-PCR) PMID:20412781
- Smarcb1: (TS03, RT-PCR) PMID:20412781
- Smarcc1: (TS03, RT-PCR) PMID:20412781
- Smarcd1: (TS03, RT-PCR) PMID:20412781
- Smarcd2: (TS03, RT-PCR) PMID:20412781
- Smarce1: (TS03, RT-PCR) PMID:20412781
- Smn1: (TS03, RT-PCR) PMID:20412781
- Smyd3: (TS03, RT-PCR) PMID:25918436
- Snai1: (TS03, RT-PCR) PMID:20412781; (TS03, RT-PCR) PMID:20046880
- Snai2: (TS03, RT-PCR) PMID:20046880
- Snapc4: (TS03, RT-PCR) PMID:20412781
- Snd1: (TS03, RT-PCR) PMID:23571754
- Snrpg: (TS03, RT-PCR) PMID:37669129
- Sox13: (TS03, RT-PCR) PMID:20412781
- Sox15: (TS03, RT-PCR) PMID:20412781
- Sox2: (TS03, RT-PCR) PMID:31356635; (TS03, RT-PCR) PMID:20412781
- Sox21: (TS03, RT-PCR) PMID:20412781
- Sp1: (TS03, RT-PCR) PMID:20412781; (TS03, RT-PCR) PMID:18983969
- Sp3: (TS03, RT-PCR) PMID:20412781
- Spic: (TS03, RT-PCR) PMID:20412781
- Src: (TS03, RT-PCR) PMID:21901128
- Srcap: (TS03, RT-PCR) PMID:20412781
- Srf: (TS03, RT-PCR) PMID:20412781
- Srsf2: (TS03, immunohistochemistry) PMID:34965385
- Ssrp1: (TS03, RT-PCR) PMID:20412781
- St14: (TS03, RT-PCR) PMID:15848395
- Stat2: (TS03, RT-PCR) PMID:20412781
- Stat3: (TS03, RT-PCR) PMID:20412781
- Stau1: (TS03, western) PMID:18585410
- Stx2: (TS03, RT-PCR) PMID:15685636
- Suds3: (TS03, RT-PCR) PMID:23123966
- Supt6: (TS03, RT-PCR) PMID:30846735
- Surf6: (TS03, RT-PCR) PMID:16855206
- Taf12: (TS03, RT-PCR) PMID:20412781
- Taf1d: (TS03, RT-PCR) PMID:37669129
- Taf6: (TS03, RT-PCR) PMID:20412781
- Tbp: (TS03, RT-PCR) PMID:20412781
- Tbpl1: (TS03, RT-PCR) PMID:20412781
- Tbx19: (TS03, RT-PCR) PMID:20412781
- Tbx3 (T-box 3): (TS03, RT-PCR) PMID:20412781
- Tcea1: (TS03, RT-PCR) PMID:20412781
- Tcf12: (TS03, RT-PCR) PMID:20412781
- Tcf20: (TS03, RT-PCR) PMID:20412781
- Tcf7: (TS03, RT-PCR) PMID:20412781
- Tdpoz1: (TS03, RT-PCR) PMID:11424210
- Tead1: (TS03, RT-PCR) PMID:20412781; (TS03, RT-PCR) PMID:18083014
- Tead4: (TS03, RT-PCR) PMID:18083014
- Tef: (TS03, RT-PCR) PMID:20412781
- Terf1: (TS03, RT-PCR) PMID:20412781
- Tes (testin LIM domain protein): (TS03, RT-PCR) PMID:20412781
- Tet1: (TS03, RT-PCR) PMID:24670652; (TS03, RT-PCR) PMID:21321204
- Tet2: (TS03, RT-PCR) PMID:21321204
- Tfam: (TS03, RT-PCR) PMID:20412781
- Tfap2b: (TS03, RT-PCR) PMID:16672719
- Tfap2c: (TS03, RT-PCR) PMID:16672719; (TS03, RT-PCR) PMID:20412781
- Tfap2e: (TS03, RT-PCR) PMID:16672719
- Tfap4: (TS03, RT-PCR) PMID:20412781
- Tfcp2: (TS03, RT-PCR) PMID:20412781
- Tfdp1: (TS03, RT-PCR) PMID:20412781
- Tfdp2: (TS03, RT-PCR) PMID:20412781
- Tfe3: (TS03, RT-PCR) PMID:20412781
- Tfeb: (TS03, RT-PCR) PMID:20412781
- Tgif1: (TS03, RT-PCR) PMID:20412781
- Tgif2 (TGFB-induced factor homeobox 2): (TS03, RT-PCR) PMID:20412781
- Tgm2: (TS03, northern) PMID:9771644
- Thap4: (TS03, RT-PCR) PMID:20412781
- Thap7: (TS03, RT-PCR) PMID:20412781
- Thoc1: (TS03, RT-PCR) PMID:16705185
- Thra: (TS03, RT-PCR) PMID:20412781
- Tjp1: (TS03, RT-PCR) PMID:9169849
- Tjp2: (TS03, western) PMID:18817772
- Tktl1: (TS03, RT-PCR) PMID:24392079
- Tle3: (TS03, RT-PCR) PMID:20412781
- Toe1: (TS03, RT-PCR) PMID:20412781; (TS03, RT-PCR) PMID:36257135
- Tomm6: (TS03, RT-PCR) PMID:20412781
- Tor1aip2: (TS03, RT-PCR) PMID:22871540
- Tox4: (TS03, RT-PCR) PMID:20412781
- Trim24: (TS03, RT-PCR) PMID:20412781
- Trim25: (TS03, RT-PCR) PMID:10426580
- Trim28: (TS03, RT-PCR) PMID:20412781
- Trim43a: (TS03, RT-PCR) PMID:19703589
- Trim43b: (TS03, RT-PCR) PMID:19703589
- Trim43c (tripartite motif-containing 43C): (TS03, RT-PCR) PMID:19703589
- Trim60 (tripartite motif-containing 60): (TS03, RT-PCR) PMID:11424210
- Triml1 (tripartite motif family-like 1): (TS03, western) PMID:19156909; (TS03, RT-PCR) PMID:19156909
- Trp53 (transformation related protein 53): (TS03, RT-PCR) PMID:20412781; (TS03, northern) PMID:9771644
- Trps1: (TS03, RT-PCR) PMID:20412781
- Tsc22d1: (TS03, RT-PCR) PMID:20412781
- Tsc22d4: (TS03, RT-PCR) PMID:20412781
- Ttf1: (TS03, RT-PCR) PMID:20412781
- Tut7: (TS03, RT-PCR) PMID:20412781
- Ubl5: (TS03, RT-PCR) PMID:37669129
- Ubp1: (TS03, RT-PCR) PMID:20412781
- Ubtf: (TS03, RT-PCR) PMID:20412781
- Ubtfl1 (upstream binding transcription factor, RNA polymerase I-like 1): (TS03, RT-PCR) PMID:19915186; (TS03, western) PMID:19915186
- Uhrf1 (ubiquitin-like, containing PHD and RING finger domains, 1): (TS03, RT-PCR) PMID:20412781
- Uri1: (TS03, RT-PCR) PMID:20412781
- Usf2 (upstream transcription factor 2): (TS03, RT-PCR) PMID:20412781
- Utf1: (TS03, RT-PCR) PMID:20412781
- Vdac2: (TS03, RT-PCR) PMID:16998848
- Vezf1: (TS03, RT-PCR) PMID:20412781
- Wbp4: (TS03, RT-PCR) PMID:20412781
- Wdr43 (WD repeat domain 43): (TS03, RT-PCR) PMID:37669129
- Wdr74: (TS03, RT-PCR) PMID:21799883
- Wtap: (TS03, knock-in reporter) PMID:18224709
- Xbp1: (TS03, RT-PCR) PMID:20412781
- Xrcc6: (TS03, RT-PCR) PMID:20412781
- Ybx1: (TS03, RT-PCR) PMID:9883581; (TS03, northern) PMID:9883581
- Yes1: (TS03, RT-PCR) PMID:21901128
- Yy1: (TS03, RT-PCR) PMID:20412781
- Zbed4: (TS03, RT-PCR) PMID:20412781
- Zbtb17: (TS03, RT-PCR) PMID:20412781
- Zbtb21 (zinc finger and BTB domain containing 21): (TS03, RT-PCR) PMID:20412781
- Zbtb22: (TS03, RT-PCR) PMID:20412781
- Zbtb33: (TS03, RT-PCR) PMID:20412781
- Zbtb35: (TS03, RT-PCR) PMID:20412781
- Zbtb41: (TS03, RT-PCR) PMID:20412781
- Zbtb43: (TS03, RT-PCR) PMID:20412781
- Zbtb44: (TS03, RT-PCR) PMID:20412781
- Zbtb46: (TS03, RT-PCR) PMID:20412781
- Zbtb48: (TS03, RT-PCR) PMID:20412781
- Zbtb7a: (TS03, RT-PCR) PMID:20412781
- Zbtb7b: (TS03, RT-PCR) PMID:20412781
- Zbtb8b: (TS03, RT-PCR) PMID:20412781
- Zc3h10: (TS03, RT-PCR) PMID:20412781
- Zc3h13: (TS03, RT-PCR) PMID:20412781
- Zc3h15: (TS03, RT-PCR) PMID:20412781
- Zc3h8: (TS03, RT-PCR) PMID:20412781
- Zc3hav1: (TS03, RT-PCR) PMID:20412781
- Zcchc14: (TS03, RT-PCR) PMID:20412781
- Zdhhc12: (TS03, RT-PCR) PMID:20412781
- Zdhhc16: (TS03, RT-PCR) PMID:20412781
- Zdhhc20: (TS03, RT-PCR) PMID:20412781
- Zdhhc3: (TS03, RT-PCR) PMID:20412781
- Zdhhc4: (TS03, RT-PCR) PMID:20412781
- Zdhhc5: (TS03, RT-PCR) PMID:20412781
- Zdhhc7: (TS03, RT-PCR) PMID:20412781
- Zeb1: (TS03, RT-PCR) PMID:20412781
- Zfhx3: (TS03, RT-PCR) PMID:20412781
- Zfp110: (TS03, RT-PCR) PMID:20412781
- Zfp113: (TS03, RT-PCR) PMID:20412781
- Zfp143 (zinc finger protein 143): (TS03, RT-PCR) PMID:20412781
- Zfp148: (TS03, RT-PCR) PMID:20412781
- Zfp212: (TS03, RT-PCR) PMID:20412781
- Zfp219: (TS03, RT-PCR) PMID:20412781
- Zfp236 (zinc finger protein 236): (TS03, RT-PCR) PMID:20412781
- Zfp239: (TS03, RT-PCR) PMID:20412781
- Zfp260: (TS03, RT-PCR) PMID:20412781
- Zfp280d: (TS03, RT-PCR) PMID:20412781
- Zfp282: (TS03, RT-PCR) PMID:20412781
- Zfp292: (TS03, RT-PCR) PMID:20412781
- Zfp296: (TS03, RT-PCR) PMID:20412781
- Zfp322a (zinc finger protein 322A): (TS03, RT-PCR) PMID:20412781
- Zfp346: (TS03, RT-PCR) PMID:20412781
- Zfp35: (TS03, RT-PCR) PMID:20412781
- Zfp352: (TS03, RT-PCR) PMID:11424210; (TS03, RT-PCR) PMID:12420299
- Zfp36: (TS03, RT-PCR) PMID:20412781
- Zfp367: (TS03, RT-PCR) PMID:20412781
- Zfp36l2: (TS03, RT-PCR) PMID:20412781
- Zfp385a: (TS03, RT-PCR) PMID:20412781
- Zfp386: (TS03, RT-PCR) PMID:20412781
- Zfp397: (TS03, RT-PCR) PMID:20412781
- Zfp398: (TS03, RT-PCR) PMID:20412781
- Zfp41 (zinc finger protein 41): (TS03, RT-PCR) PMID:20412781
- Zfp410: (TS03, RT-PCR) PMID:20412781
- Zfp445 (zinc finger protein 445): (TS03, RT-PCR) PMID:20412781
- Zfp451 (zinc finger protein 451): (TS03, RT-PCR) PMID:20412781
- Zfp472: (TS03, RT-PCR) PMID:20412781
- Zfp473: (TS03, RT-PCR) PMID:20412781
- Zfp507: (TS03, RT-PCR) PMID:20412781
- Zfp513: (TS03, RT-PCR) PMID:20412781
- Zfp52: (TS03, RT-PCR) PMID:20412781
- Zfp553: (TS03, RT-PCR) PMID:20412781
- Zfp57: (TS03, RT-PCR) PMID:20412781
- Zfp592: (TS03, RT-PCR) PMID:20412781
- Zfp593: (TS03, RT-PCR) PMID:20412781
- Zfp598: (TS03, RT-PCR) PMID:20412781
- Zfp599: (TS03, RT-PCR) PMID:20412781
- Zfp609: (TS03, RT-PCR) PMID:20412781
- Zfp617: (TS03, RT-PCR) PMID:20412781
- Zfp622: (TS03, RT-PCR) PMID:20412781
- Zfp638: (TS03, RT-PCR) PMID:20412781
- Zfp639: (TS03, RT-PCR) PMID:20412781
- Zfp64: (TS03, RT-PCR) PMID:20412781
- Zfp644: (TS03, RT-PCR) PMID:20412781
- Zfp653: (TS03, RT-PCR) PMID:20412781
- Zfp654: (TS03, RT-PCR) PMID:20412781
- Zfp655: (TS03, RT-PCR) PMID:20412781
- Zfp668 (zinc finger protein 668): (TS03, RT-PCR) PMID:20412781
- Zfp68: (TS03, RT-PCR) PMID:20412781
- Zfp7: (TS03, RT-PCR) PMID:20412781
- Zfp710: (TS03, RT-PCR) PMID:20412781
- Zfp74: (TS03, RT-PCR) PMID:20412781
- Zfp740: (TS03, RT-PCR) PMID:20412781
- Zfp775: (TS03, RT-PCR) PMID:20412781
- Zfp788: (TS03, RT-PCR) PMID:20412781
- Zfp790: (TS03, RT-PCR) PMID:20412781
- Zfp809: (TS03, RT-PCR) PMID:20412781
- Zfp810: (TS03, RT-PCR) PMID:20412781
- Zfp830 (zinc finger protein 830): (TS03, RT-PCR) PMID:20412781
- Zfp84: (TS03, RT-PCR) PMID:20412781
- Zfp944 (zinc finger protein 944): (TS03, RT-PCR) PMID:20412781
- Zfp954: (TS03, RT-PCR) PMID:20412781
- Zfp956: (TS03, RT-PCR) PMID:20412781
- Zfp979: (TS03, RT-PCR) PMID:20412781
- Zfr: (TS03, RT-PCR) PMID:20412781
- Zgpat: (TS03, RT-PCR) PMID:20412781
- Zhx3: (TS03, RT-PCR) PMID:20412781
- Zkscan1: (TS03, RT-PCR) PMID:20412781
- Zkscan14: (TS03, RT-PCR) PMID:20412781
- Zkscan17: (TS03, RT-PCR) PMID:20412781
- Zkscan6: (TS03, RT-PCR) PMID:20412781
- Zmat2: (TS03, RT-PCR) PMID:20412781
- Zmat3: (TS03, RT-PCR) PMID:20412781
- Zmat5: (TS03, RT-PCR) PMID:20412781
- Zmiz2: (TS03, RT-PCR) PMID:20412781
- Zmym2: (TS03, RT-PCR) PMID:20412781
- Zmynd8: (TS03, RT-PCR) PMID:20412781
- Zrsr2-ps1: (TS03, RT-PCR) PMID:7729597
- Zscan10: (TS03, RT-PCR) PMID:16971461
- Zscan21: (TS03, RT-PCR) PMID:20412781
- Zscan5b: (TS03, RT-PCR) PMID:20412781
- Zup1: (TS03, RT-PCR) PMID:20412781
- Zxdc: (TS03, RT-PCR) PMID:20412781
- Zyx: (TS03, RT-PCR) PMID:20412781

Structure: 4-cell stage conceptus
Identifier: EMAPA:36043
Parent terms: is a 4-8 cell stage conceptus
Child terms with annotated genes: second polar body (15); 4-cell stage embryo (519)
